Echovirus 6 strain Charles: curated Gene Ontology annotations
Source: UniProt-GOA
Evidence codes: ISS sequence or structural similarity

host cell cytoplasm (cellular component, GO:0030430)
- Q66474 (Genome polyprotein): located in, ISS

host cell nucleus (cellular component, GO:0042025)
- Q66474: located in, ISS

positive stranded viral RNA replication (biological process, GO:0039690)
- Q66474: involved in, ISS

symbiont-mediated activation of host autophagy (biological process, GO:0039520)
- Q66474: involved in, ISS

symbiont-mediated suppression of host mRNA export from nucleus (biological process, GO:0039522)
- Q66474: involved in, ISS

symbiont-mediated suppression of host translation initiation (biological process, GO:0039606)
- Q66474: involved in, ISS

ribonucleoside triphosphate phosphatase activity (molecular function, GO:0017111)
- Q66474: enables, ISS
